combined or isolated pituitary hormone deficiency 8
Mus musculus, Alliance of Genome Resources disease annotations

A combined pituitary hormone deficiency that has material basis in heterozygous mutation in the ROBO1 gene on chromosome 3p12.

Identifier: DOID:0061018
Synonyms: Combined Pituitary Hormone Deficiency 8; CPHD8
Parent terms: is a autosomal dominant disease; is a combined pituitary hormone deficiency
Evidence codes: IEA electronic annotation

Associated genes (1):
- Robo1 (roundabout guidance receptor 1): implicated via orthology, IEA based on ROBO1 (Hsa)
